MP_ABNORMAL_KIDNEY_CORTEX_MORPHOLOGY
Mus musculus, MSigDB 2026.2.Mm, Mammalian Phenotype Ontology

any structural anomaly of the outer portion of the kidney located between the renal capsule and the renal medulla and involved in ultrafiltration; it contains the renal corpuscles, the renal tubules (except for parts of the loop of Henle which descend into the renal medulla), blood vessels and cortical collecting ducts

Exact source: MP:0000521

Members (322):
4933425B07Rik, a, Abca1, Ace, Acss2, Actn4, Adamts1, Adar, Adipoq, Adm, Aga, Ager, Agt, Agtr1a, Agtr2, Ampd2, Ank1, Apcs, Apela, Apoe, Aprt, Aqp11, Arfip2, Arhgap35, Arhgdia,
Arid5b, Asb4, Ash1l, Asl, Atp7a, B4galt1, Bag6, Bbs10, Bcam, Bcl2, Bcl2l11, Bcr, Bdkrb2, Bhlhe40, Bicc1, Bmp4, Bmp7, Bmper, Bsg, C1galt1, C1qa, C3, C4b, Ccni, Ccr1,
Ccr2, Cd151, Cd1d1, Cd209b, Cd2ap, Cd55, Cd72, Cdkn1a, Cdkn1c, Cdkn2c, Cebpb, Cep290, Cep55, Cfh, Cfi, Chd2, Chrna3, Clcnkb, Cldn17, Clec2h, Clic5, Clu, Col17a1, Col18a1, Col4a1,
Col4a3, Col4a4, Col4a5, Comt, Coro1a, Coro2b, Cpb2, Crim1, Cyp19a1, Cys1, Dcn, Ddr1, Dkc1, Dlg1, Dnase1, Dtx1, Dusp22, Dzip1l, E2f2, Emcn, Enpp1, Ermp1, Esr1, Esrrg, F2rl1,
Fam20c, Fam210b, Fas, Fasl, Fat1, Fbln1, Fcgr2b, Fen1, Fgf23, Fgf7, Fgfr2, Fgfrl1, Fgl2, Foxc2, Foxd1, Fras1, Fryl, G6pc1, Gadd45a, Gadd45b, Gas6, Gata5, Gdnf, Glb1, Glis2,
Glis3, Gnb1l, Gne, Golm1, Gpc3, Gpr4, Gprc5a, Gpx7, Grk6, Grm1, Gstk1, Gt(ROSA)26Sor, Gusb, Hgsnat, Hmox1, Hp, Hprt1, Hr, Hspa4l, Ido1, Ifih1, Ifng, Ift172, Igf2bp1, Ikzf3,
Il12rb2, Inpp5e, Ins2, Invs, Itga1, Itga3, Itsn2, Jak1, Kcnma1, Kif26b, Kirrel1, Kit, Kl, Lama5, Lamb2, Lamc1, Lat, Lbr, Lcat, Lep, Lepr, Lgmn, Lgr4, Lifr, Limk2,
Lmx1b, Lpo, Lrrc55, Lyn, Lzts2, Mafb, Magi2, Man2a1, Man2c1, Mark2, Mas1, Met, Mgat2, Mgat5, Mgp, Mir192, Mir204, Mitf, Mks1, Mmp14, Mocos, Mpv17, Mta2, Mtss1, Mtus1,
Mxi1, Myh9, Myo1e, Myo9a, Naglu, Ncf2, Nckap1l, Nek1, Nek8, Nf1, Nfe2l2, Nos3, Notch2, Nphp1, Nphp3, Nphs1, Nphs2, Nr3c2, Ovol1, Pax2, Pbx1, Pcnt, Pdcd1, Pde1a, Pdgfb,
Pdgfrb, Pds5a, Pdss2, Pex13, Pgap3, Pgm3, Pik3c2a, Pja2, Pkd1, Pkd2, Pkhd1, Pkn1, Plcg2, Pld4, Podxl, Polb, Ppt1, Prdx6, Prkcd, Prkdc, Psap, Ptgis, Ptgs2, Ptpn22, Ptprc,
Ptpro, Pycr2, Rasgrp1, Rassf5, Rc3h1, Relb, Ren1, Ret, Rhpn1, Ro60, Rpl22, Rrm2b, Rtn3, Sall1, Scarf1, Scgb1a1, Sctr, Sdccag8, Serpine1, Sgpl1, Sirt1, Six2, Slc2a9, Slc3a1, Slc7a7,
Smad3, Socs1, Spta1, Sptb, Stag1, Stox1, Suco, Syk, Tal1, Tank, Tcf21, Tie1, Tiparp, Tk1, Tlr7, Tlr8, Tmem218, Tnfaip2, Tnfrsf13b, Tnip1, Tns1, Tns2, Top3b, Traf3ip2, Trex1,
Trps1, Trpv1, Tusc2, Umod, Unc93b1, Uox, Upk1a, Uros, Vegfa, Vhl, Was, Wipf1, Wnt11, Wnt4, Wt1, Wtip, Wwtr1, Xdh, Zdhhc13, Zfp36, Zfp950, Zmym2
